# LRRK2

Organism: Homo sapiens
Source: Enrichr library KEA 2015
Set type: substrates of a kinase
Resource: http://amp.pharm.mssm.edu/Enrichr

Genes (9):
- AKT1 (AKT serine/threonine kinase 1)
- EZR (ezrin)
- LRRK2 (leucine rich repeat kinase 2)
- MSN (moesin)
- RAB5B (RAB5B, member RAS oncogene family)
- RDX (radixin)
- RPS11 (ribosomal protein S11)
- RPS15 (ribosomal protein S15)
- SNAPIN (SNAP associated protein)
